Neoplasm, Residual
Homo sapiens, Enrichr library DisGeNET

Set type: genes associated with a disease
Resource: https://www.disgenet.org

Genes (219):
ALB, CEBPZ, WT1-AS, CSF3, CCND1, CCR7, DEK, TARP, IL3, ADAMTS2, SDC1, EPHB2, GDE1, ITGAL, CSF2, TNFRSF8, KIT, IL15, MYH11, CCR5, HOXD11, PTEN, JAK2, MIR184, TRBV16,
CDX2, GUCY2C, ITGA5, NT5E, NUP214, BCL2L1, CCL19, CD160, TNFSF10, MYCN, BCR, HDAC9, CCL4, IL3RA, TLE3, CDKN2A, EPCAM, XK, MAPK1, SGCE, IGH, XAGE1A, IKZF1, CNTNAP1, BAALC,
ZAP70, RASSF1, FAM215A, IFNA2, RTEL1, AFDN, OPN1SW, RARA, TLE2, PBX1, NRP1, ASPG, ABL1, SUB1, ERBB2, TP53, GATA1, CD6, HLF, MECOM, CDR3, MIR148B, CLEC12A, CRLF2, TNF,
MIR96, MSH3, TAL1, TPMT, SOX11, CASP8AP2, CD33, NCR1, DLAT, LOC102723407, NPM1, ANGPT2, MIR210, DIABLO, TRD, CALR, CD19, NXT1, PML, RUNX1T1, ALCAM, IGK, MIR125A, MTHFR, BRAF,
EFS, GEM, TLE4, LIPA, S100A4, FN1, BCL2, GNL3, ALK, RPN1, C16orf82, CTLA4, CD27, FBXW7, YY1, TRGV3, TRBV20OR9-2, DDC, STC1, TH, MLLT1, KIR3DL1, OPRK1, RUNX1, ALL1,
CACNG2, ABCC1, SPP1, KMT2A, NCAM1, P2RY8, KIR2DL1, ABCG2, SPMAP2, MDM4, IGHV3-69-1, FLT3, BPIFA4P, MRPL28, TSGA10, RPS6KA3, CDKN2B, SCT, DNMT3A, MME, WT1, EVPL, ESR1, MBD5, TNNT1,
ITGAM, LETMD1, CD22, IDH1, FUS, CLLU1, KIR2DL5A, KRT19, CEP85L, TLE1, SPAG6, NLRP1, KRT20, NUP98, ITGAX, ICAM1, CDKN1C, GZMB, TYR, IL2, TRG, MLLT3, CD81, PEA15, PTPN11,
TET2, NOTCH1, TRGC1, TRB, MDK, TRDC, PRKCA, PRAM1, BCS1L, TLX3, CD38, CD34, CBFB, EWSR1, MTTP, B2M, ABCB1, PHOX2B, DLL1, PSMB6, PASD1, ETV6, GATA4, MS4A1, MYC,
PSIP1, PGP, TRDJ1, PRAME, TRA, MCL1, ROR1, ITGB1, FASLG, IL7R, TRBC1, TRDD3, SLC3A2, PTPRC, ERG, UROD, SAI1, FLT3LG, IGHV3OR16-7
